Organism: Homo sapiens
Source: Alliance of Genome Resources disease annotations
Evidence codes: IAGP association of genotype and phenotype

Associated genes (1):
- ACSF3 (acyl-CoA synthetase family member 3): implicated, IAGP

Disease: combined malonic and methylmalonic acidemia
An organic acidemia characterized by elevated levels of methylmalonic acid and malonic acid in body fluids typically resulting in developmental delay and failure to thrive in children and neurological symptoms in adults that has material basis in homozygous or compound heterozygous mutation in ACSF3 on 16q24.3.
Identifier: DOID:0111263
Synonyms: ACSF3-related disorder; CMAMMA; combined malonic and methylmalonic aciduria
Parent terms: is a autosomal recessive disease; is a organic acidemia
